Relations of Homo sapiens RPS9 in curated interaction databases, through Pathway Commons

RPS9 interacts with AAR2 (BioGRID) [PMID 28515276]; AATF (BioGRID) [PMID 31363146]; ACE2 (BioGRID) [PMID 36057605]; ACO2 (BioGRID) [PMID 27684187]; ACTB (IntAct/BioGRID) [PMID 15047060, 35831314]; ACTC1 (BioGRID) [PMID 30890647]; ACTN4 (BioGRID) [PMID 35831314]; ADAP1 (HPRD) [PMID 12565890]; ADARB1 (BioGRID) [PMID 32433965]; AGO1 (IntAct) [PMID 17932509]; AGO2 (IntAct) [PMID 17932509]; AGO4 (IntAct/BioGRID) [PMID 19167051]; AGR2 (BioGRID) [PMID 30575818]; AIMP2 (BioGRID) [PMID 35546148]; ANKRD55 (BioGRID) [PMID 31620119]; ANLN (BioGRID) [PMID 31586073]; ANXA1 (IntAct) [PMID 15047060]; ANXA2 (IntAct) [PMID 15047060]; ANXA6 (IntAct) [PMID 15047060]; APP (BioGRID) [PMID 21832049]; AR (BIND/BioGRID) [PMID 16137620, 32814769]; ARAF (BioGRID) [PMID 29777862]; ATF1 (BioGRID) [PMID 25192599]; ATF2 (BIND) [PMID 15546613]; ATG13 (BioGRID) [PMID 35271311].
RPS9 interacts with ATG4B (BioGRID) [PMID 35271311]; ATP1B3 (BioGRID) [PMID 26344197]; ATP5F1A (IntAct) [PMID 15047060]; ATXN3 (BioGRID) [PMID 30455355]; AURKB (BioGRID) [PMID 31586073]; BAP1 (BioGRID) [PMID 35446349]; BCLAF1 (BioGRID) [PMID 26344197]; BIRC3 (BioGRID) [PMID 30948266]; BLVRA (BIND) [PMID 16137620]; BMI1 (IntAct) [PMID 34316702]; BMP4 (BioGRID) [PMID 27684187]; BRCA1 (BioGRID) [PMID 26831064]; BRD4 (BioGRID) [PMID 30554943, 31239290]; BRIX1 (BioGRID) [PMID 33961781]; BTF3 (BioGRID) [PMID 33644029]; BTRC (BioGRID) [PMID 36199071]; BYSL (BioGRID) [PMID 35271311]; C1QBP (BioGRID) [PMID 33961781]; CAD (IntAct) [PMID 17461779]; CAND1 (IntAct/BioGRID) [PMID 21145461]; CAPRIN1 (BioGRID) [PMID 35271311]; CAPZB (BioGRID) [PMID 35271311]; CARM1 (BIND) [PMID 16137620]; CCDC137 (BioGRID) [PMID 33961781]; CCDC140 (BioGRID) [PMID 33961781].
RPS9 interacts with CCNF (BioGRID) [PMID 33729478, 36114006]; CCNT1 (BioGRID) [PMID 22939629, 27684187]; CD4 (IntAct/BioGRID) [PMID 15047060]; CD81 (BioGRID) [PMID 23463506]; CDC6 (BIND) [PMID 16109380]; CDK2 (BioGRID) [PMID 21319273]; CDK7 (BioGRID) [PMID 36042349]; CDK9 (BioGRID) [PMID 26209609]; CDKN1A (BioGRID) [PMID 23443559]; CDYL (IntAct) [PMID 17461779]; CEP250 (BioGRID) [PMID 23443559]; CEP63 (IntAct) [PMID 35709258]; CEP76 (BioGRID) [PMID 23443559]; CFTR (IntAct) [PMID 29924966, 36012204]; CHAF1A (BioGRID) [PMID 21209461]; CHD3 (BioGRID) [PMID 28977666]; CHD4 (BioGRID) [PMID 28977666]; CHMP4B (BioGRID) [PMID 31586073]; CHMP4C (BioGRID) [PMID 31586073]; CIC (BioGRID) [PMID 29844126]; CIT (BioGRID) [PMID 31586073]; CLDN11 (BIND) [PMID 15924147]; CLTC (IntAct) [PMID 17461779]; CMSS1 (BioGRID) [PMID 33961781]; CMTR1 (BioGRID) [PMID 30320910].
RPS9 interacts with CNBP (BioGRID) [PMID 33961781]; COP1 (BioGRID) [PMID 37689310]; COPS5 (IntAct/BioGRID) [PMID 21145461]; CREBBP (BIND) [PMID 15829968]; CSNK2A1 (BioGRID) [PMID 33961781]; CSNK2A2 (BioGRID) [PMID 33961781]; CTBP1 (IntAct) [PMID 31041561]; CTCF (BioGRID) [PMID 30459231, 33961781, 35271311]; CTNNB1 (BIND) [PMID 15829968]; CTNNBL1 (BioGRID) [PMID 33961781]; CUL1 (IntAct/BioGRID) [PMID 21145461]; CUL2 (IntAct/BioGRID) [PMID 21145461]; CUL3 (IntAct/BioGRID) [PMID 21145461, 35563538]; CUL5 (IntAct/BioGRID) [PMID 21145461]; CUL7 (BioGRID) [PMID 24711643]; CYLD (BioGRID) [PMID 27591049]; DAP3 (BioGRID) [PMID 33961781]; DCAF1 (BioGRID) [PMID 33961781]; DDB1 (IntAct) [PMID 17461779]; DDRGK1 (BioGRID) [PMID 32807901]; DDX18 (BioGRID) [PMID 33961781]; DDX21 (BioGRID) [PMID 33961781]; DDX24 (BioGRID) [PMID 35864588]; DDX27 (BioGRID) [PMID 33961781]; DDX3X (IntAct/BioGRID) [PMID 15047060, 22863883, 35831314].
RPS9 interacts with DDX5 (IntAct) [PMID 15047060]; DDX50 (BioGRID) [PMID 33961781]; DDX54 (BioGRID) [PMID 33961781]; DDX56 (IntAct/BioGRID) [PMID 17353931]; DHRS2 (IntAct) [PMID 15047060]; DHRS7 (IntAct) [PMID 17461779]; DHX29 (IntAct/BioGRID) [PMID 30021884]; DHX36 (IntAct) [PMID 17461779]; DHX57 (BioGRID) [PMID 33961781]; DHX9 (BioGRID) [PMID 35831314]; DKC1 (BioGRID) [PMID 33961781]; DNAJC2 (BioGRID) [PMID 35271311]; DNTTIP2 (BioGRID) [PMID 33961781]; DOT1L (BioGRID) [PMID 35850772]; DRG1 (BioGRID) [PMID 35271311]; DSTYK (IntAct/BioGRID) [PMID 17353931]; DUX4 (IntAct/BioGRID) [PMID 26816005]; DYRK2 (IntAct) [PMID 32707033]; E2F4 (BIND) [PMID 11799067, 15525513, 15782160]; EBNA1BP2 (IntAct/BioGRID) [PMID 28514442, 33961781]; ECD (BioGRID) [PMID 33961781]; ECT2 (BioGRID) [PMID 31586073]; EEF1B2 (IntAct) [PMID 15047060]; EFTUD2 (BioGRID) [PMID 28515276]; EHMT2 (IntAct) [PMID 17461779].
RPS9 interacts with EIF1B (IntAct/BioGRID) [PMID 17353931]; EIF2S3 (BioGRID) [PMID 35271311]; EIF3A (BioGRID) [PMID 22863883]; EIF3B (IntAct) [PMID 15047060]; EIF3C (IntAct) [PMID 15047060]; EIF3D (IntAct/BioGRID) [PMID 15047060, 22863883]; EIF3E (IntAct/BioGRID) [PMID 15047060, 22863883]; EIF3H (BioGRID) [PMID 22863883]; EIF3I (IntAct) [PMID 15047060]; EIF3K (IntAct) [PMID 15047060]; EIF3L (BioGRID) [PMID 22863883]; EIF3M (IntAct) [PMID 15047060]; EIF4A2 (IntAct) [PMID 15047060]; EIF4A3 (IntAct/BioGRID) [PMID 23084401]; EIF4B (BioGRID) [PMID 29228324]; EIF4G1 (BioGRID) [PMID 24248602]; EMC4 (BioGRID) [PMID 35271311]; EMC8 (BioGRID) [PMID 35271311]; EMC9 (BioGRID) [PMID 35271311]; ENO1 (IntAct) [PMID 15047060]; ENY2 (BioGRID) [PMID 35271311]; EP300 (BIND) [PMID 16137620]; EPRS1 (BioGRID) [PMID 35831314]; ESR1 (IntAct/BioGRID) [PMID 20308691, 21182205]; ESR2 (IntAct) [PMID 21182203].
RPS9 interacts with EXOC8 (IntAct/BioGRID) [PMID 30021884]; EZH2 (BioGRID) [PMID 36517590]; FANCD2 (BioGRID) [PMID 31180492]; FARSB (IntAct) [PMID 15047060]; FAU (IntAct/BioGRID) [PMID 22863883, 22939629, 25901680, 29143818]; FBL (IntAct/BioGRID) [PMID 29568061]; FBP1 (BioGRID) [PMID 32041737]; FBXO42 (BioGRID) [PMID 36129980]; FBXO6 (BioGRID) [PMID 22268729]; FBXW7 (BioGRID) [PMID 33658012]; FKBP1A (IntAct/BioGRID) [PMID 30021884]; FLNA (IntAct) [PMID 17461779]; FN1 (BioGRID) [PMID 19738201]; FOLR1 (BioGRID) [PMID 34185411]; FTSJ1 (IntAct) [PMID 17353931]; FTSJ3 (BioGRID) [PMID 33961781]; FUS (BioGRID) [PMID 25192599]; FZR1 (BioGRID) [PMID 33306668]; G3BP1 (IntAct/BioGRID) [PMID 34901782, 35271311]; G3BP2 (IntAct/BioGRID) [PMID 34901782, 35271311]; GABARAP (IntAct) [PMID 20562859]; GABARAPL1 (IntAct) [PMID 20562859]; GABARAPL2 (IntAct) [PMID 20562859]; GADD45GIP1 (BioGRID) [PMID 33961781]; GAN (BioGRID) [PMID 26460568].
RPS9 interacts with GAPDH (IntAct/BioGRID) [PMID 15047060, 35831314]; GLYR1 (BioGRID) [PMID 33961781]; GNAI2 (IntAct) [PMID 15047060]; GNB2 (BioGRID) [PMID 37689310]; GNL2 (BioGRID) [PMID 33961781]; GRB2 (IntAct) [PMID 12577067]; GSK3A (BioGRID) [PMID 27684187]; H1-1 (BioGRID) [PMID 33961781]; H1-4 (BioGRID) [PMID 33961781]; H1-5 (BioGRID) [PMID 33961781]; H2AX (IntAct/BioGRID) [PMID 28514442]; H2BC10 (IntAct) [PMID 15047060]; H2BC4 (IntAct) [PMID 15047060]; H2BC6 (IntAct) [PMID 15047060]; H2BC7 (IntAct) [PMID 15047060]; H2BC8 (IntAct) [PMID 15047060]; H3C1 (IntAct/BioGRID) [PMID 29568061]; H3C10 (IntAct/BioGRID) [PMID 29568061]; H3C11 (IntAct/BioGRID) [PMID 29568061]; H3C12 (IntAct/BioGRID) [PMID 29568061]; H3C2 (IntAct/BioGRID) [PMID 29568061]; H3C3 (IntAct/BioGRID) [PMID 29568061]; H3C4 (IntAct/BioGRID) [PMID 29568061]; H3C6 (IntAct/BioGRID) [PMID 29568061]; H3C7 (IntAct/BioGRID) [PMID 29568061].
RPS9 interacts with H3C8 (IntAct/BioGRID) [PMID 29568061]; HDAC6 (BioGRID) [PMID 35676659]; HECTD1 (BioGRID) [PMID 33711283]; HERC2 (BioGRID) [PMID 29511261]; HEXIM1 (BioGRID) [PMID 29845934]; HLA-B (IntAct) [PMID 17353931]; HMGA1 (BIND) [PMID 15924147]; HMGB1 (IntAct/BioGRID) [PMID 29721183]; HNRNPA1 (IntAct/BioGRID) [PMID 15047060, 35831314]; HNRNPA2B1 (IntAct) [PMID 15047060]; HNRNPD (IntAct/BioGRID) [PMID 15047060, 35831314]; HNRNPH1 (IntAct) [PMID 15047060]; HNRNPL (BioGRID) [PMID 35831314]; HNRNPR (BioGRID) [PMID 35831314]; HNRNPU (IntAct/BioGRID) [PMID 26496610, 35831314]; HNRNPUL1 (IntAct) [PMID 17461779]; HP1BP3 (BioGRID) [PMID 33961781]; HSF1 (BioGRID) [PMID 35831314]; HSP90AA1 (IntAct) [PMID 15047060]; HSP90AB1 (IntAct) [PMID 15047060]; HSPA1A (IntAct/BioGRID) [PMID 17461779, 35831314]; HSPA1B (IntAct/BioGRID) [PMID 17461779, 35831314]; HSPA5 (BioGRID) [PMID 36042349]; HSPA7 (BioGRID) [PMID 35831314]; HSPA8 (IntAct/BioGRID) [PMID 15047060, 32687490, 35831314].
RPS9 interacts with HSPD1 (IntAct) [PMID 15047060]; HUWE1 (BioGRID) [PMID 25147182]; IBTK (IntAct/BioGRID) [PMID 26496610]; ICAM1 (BioGRID) [PMID 23463506]; IGF2BP3 (BioGRID) [PMID 35031058]; IGSF8 (BioGRID) [PMID 23463506]; IKBKE (IntAct) [PMID 17353931]; ILF2 (BioGRID) [PMID 35831314]; ILF3 (BioGRID) [PMID 35831314]; INS (BioGRID) [PMID 32457219]; IQGAP1 (BioGRID) [PMID 27684187]; ITFG1 (BioGRID) [PMID 25437307]; ITGA4 (BioGRID) [PMID 22623428]; JUN (BIND/IntAct) [PMID 15546613, 25609649]; KAT5 (BIND) [PMID 15829968]; KBTBD4 (BioGRID) [PMID 33417871]; KCNK3 (IntAct) [PMID 36012204]; KIF14 (BioGRID) [PMID 31586073]; KIF20A (BioGRID) [PMID 31586073]; KIF23 (BioGRID) [PMID 31586073]; KMT2A (BioGRID) [PMID 33961781]; KNOP1 (BioGRID) [PMID 33961781]; KPNB1 (IntAct) [PMID 15047060]; KRAS (BioGRID) [PMID 27684187]; KRI1 (BioGRID) [PMID 33961781].
RPS9 interacts with KRR1 (BioGRID) [PMID 33961781]; KRT10 (IntAct) [PMID 17461779]; L1TD1 (IntAct) [PMID 25702638]; LARP1 (BioGRID) [PMID 22863883]; LARP7 (BioGRID) [PMID 29845934, 33961781]; LCK (IntAct/BioGRID) [PMID 15047060, 34079125]; LGALS9 (BioGRID) [PMID 31995728]; LIN28A (IntAct) [PMID 34816099]; LIN28B (BioGRID) [PMID 33961781]; LRIF1 (IntAct) [PMID 23542155]; LRPPRC (IntAct) [PMID 15047060]; LRRK2 (IntAct) [PMID 31046837]; LUC7L2 (BioGRID) [PMID 34907164]; LYAR (IntAct/BioGRID) [PMID 17353931]; MAGEB2 (IntAct/BioGRID) [PMID 17353931]; MAGOH (IntAct/BioGRID) [PMID 23084401]; MAP1LC3A (IntAct) [PMID 20562859]; MAP3K1 (IntAct) [PMID 14743216]; MAP3K14 (IntAct) [PMID 14743216]; MAPKAP1 (IntAct) [PMID 17461779]; MAPT (IntAct) [PMID 26269332, 35063084]; MARCKS (BioGRID) [PMID 34079125]; MATR3 (BioGRID) [PMID 29511296]; MBD3 (BIND) [PMID 14633992]; MCM2 (BioGRID) [PMID 25963833].
RPS9 interacts with MCM5 (BIND) [PMID 16109380]; MECP2 (BIND) [PMID 14633992]; MED1 (BIND) [PMID 16137620]; MEPCE (BioGRID) [PMID 17643375, 29845934]; METAP2 (BioGRID) [PMID 35271311]; METTL14 (IntAct/BioGRID) [PMID 29507755]; MEX3C (IntAct) [PMID 22863774]; MICALL2 (BioGRID) [PMID 36307841]; MKRN1 (BioGRID) [PMID 31640799]; MLST8 (IntAct) [PMID 17461779]; MME (IntAct) [PMID 15047060]; MPHOSPH10 (BioGRID) [PMID 33961781]; MRPL13 (BioGRID) [PMID 33961781]; MRPL17 (BioGRID) [PMID 33961781]; MRPL2 (BioGRID) [PMID 33961781]; MRPL21 (BioGRID) [PMID 33961781]; MRPL24 (BioGRID) [PMID 33961781]; MRPL27 (BioGRID) [PMID 33961781]; MRPL30 (BioGRID) [PMID 33961781]; MRPL41 (BioGRID) [PMID 33961781, 35831314]; MRPL49 (BioGRID) [PMID 33961781]; MRPL51 (BioGRID) [PMID 33961781]; MRPL52 (BioGRID) [PMID 33961781]; MRPS10 (BioGRID) [PMID 33961781]; MRPS15 (BioGRID) [PMID 33961781].
RPS9 interacts with MRPS18B (BioGRID) [PMID 33961781]; MRPS18C (BioGRID) [PMID 33961781]; MRPS2 (BioGRID) [PMID 33961781]; MRPS21 (BioGRID) [PMID 33961781]; MRPS22 (BioGRID) [PMID 33961781]; MRPS23 (BioGRID) [PMID 33961781]; MRPS24 (BioGRID) [PMID 33961781]; MRPS25 (BioGRID) [PMID 33961781]; MRPS26 (BioGRID) [PMID 33961781]; MRPS28 (BioGRID) [PMID 33961781]; MRPS30 (BioGRID) [PMID 33961781]; MRPS31 (BioGRID) [PMID 33961781]; MRPS33 (BioGRID) [PMID 33961781]; MRPS34 (BioGRID) [PMID 33961781]; MRPS35 (BioGRID) [PMID 33961781]; MRPS5 (BioGRID) [PMID 33961781]; MRPS7 (BioGRID) [PMID 33961781]; MRPS9 (BioGRID) [PMID 33961781]; MRS2 (BioGRID) [PMID 33961781]; MST1R (IntAct/BioGRID) [PMID 35384245]; MTERF3 (BioGRID) [PMID 33961781]; MTF1 (BioGRID) [PMID 28416769]; MTOR (IntAct) [PMID 17461779]; MYC (BioGRID) [PMID 29467282, 35013218, 36424410]; MYCN (BioGRID) [PMID 35013218].
RPS9 interacts with MYL12A (IntAct) [PMID 15047060]; MYL6 (IntAct) [PMID 15047060]; NAA40 (BioGRID) [PMID 33916271]; NCAPD3 (IntAct) [PMID 29028794]; NCAPH (BioGRID) [PMID 35271311]; NCBP1 (BioGRID) [PMID 35831314]; NCL (IntAct/BioGRID) [PMID 15047060, 17461779, 27049334, 35831314]; NCOA1 (BIND) [PMID 16137620]; NCOA2 (BIND) [PMID 16137620]; NCOA3 (BIND) [PMID 16137620]; NDN (BioGRID) [PMID 32529326]; NDRG1 (IntAct/BioGRID) [PMID 17220478]; NEDD1 (BioGRID) [PMID 23443559]; NEK4 (IntAct/BioGRID) [PMID 25798074]; NFX1 (BioGRID) [PMID 31059266]; NGDN (BioGRID) [PMID 33961781]; NKX2-6 (IntAct/BioGRID) [PMID 30021884]; NLE1 (BioGRID) [PMID 37689310]; NOM1 (BioGRID) [PMID 33961781]; NOP16 (BioGRID) [PMID 33961781]; NOP53 (BioGRID) [PMID 33961781]; NOP56 (BioGRID) [PMID 12777385]; NPM1 (IntAct/BioGRID) [PMID 15047060, 26496610, 33961781, 35271311]; NPM3 (BioGRID) [PMID 33961781]; NR2C2 (BioGRID) [PMID 30463901].
RPS9 interacts with NSD2 (BioGRID) [PMID 33961781]; NSRP1 (BioGRID) [PMID 35831314]; NTRK1 (BioGRID) [PMID 25921289]; NUDCD2 (BioGRID) [PMID 32665550]; NUP155 (BioGRID) [PMID 34079125]; OBSL1 (BioGRID) [PMID 24711643]; ORC1 (BIND) [PMID 16109380]; ORC2 (BIND) [PMID 15910003, 16109380]; ORC4 (BIND) [PMID 16109380]; PABPC1 (BioGRID) [PMID 35831314]; PABPC4 (BioGRID) [PMID 26344197, 35831314]; PABPN1 (BioGRID) [PMID 35831314]; PAFAH1B1 (BioGRID) [PMID 37689310]; PAGE4 (BioGRID) [PMID 32698014]; PAK4 (IntAct) [PMID 29100370]; PAN2 (BioGRID) [PMID 23398456]; PANX1 (BioGRID) [PMID 34079125]; PCBP1 (BioGRID) [PMID 27684187]; PDZD8 (BioGRID) [PMID 35271311]; PEX3 (BioGRID) [PMID 34079125]; PHB1 (IntAct/BioGRID) [PMID 15047060, 27025967]; PIH1D1 (BioGRID) [PMID 28515276]; PINK1 (BioGRID) [PMID 31300519]; PLEKHA4 (BioGRID) [PMID 31091453]; PNO1 (BioGRID) [PMID 22863883].
RPS9 interacts with POLR1G (BioGRID) [PMID 34079125]; POLR2A (BIND) [PMID 15899964]; POLR2C (BioGRID) [PMID 26344197, 34079125]; PPIE (BioGRID) [PMID 27684187]; PPM1B (BioGRID) [PMID 37506885]; PPP1CC (BioGRID) [PMID 30344098]; PRC1 (BioGRID) [PMID 31586073]; PRDM10 (BioGRID) [PMID 33961781]; PRDM15 (BioGRID) [PMID 33961781]; PRKAB1 (IntAct) [PMID 17353931]; PRKAB2 (IntAct) [PMID 24625528]; PRKN (BioGRID) [PMID 32929329, 35256949, 35509820]; PRKRA (BioGRID) [PMID 33961781]; PRPF40A (BioGRID) [PMID 22939629]; PRPF8 (BioGRID) [PMID 28515276]; PRR3 (BioGRID) [PMID 33961781]; PRR5 (IntAct) [PMID 17461779]; PSPC1 (BioGRID) [PMID 35271311]; PSPH (IntAct) [PMID 17353931]; PTCD3 (BioGRID) [PMID 33961781]; PTEN (BioGRID) [PMID 26561776, 31685992]; PURG (BioGRID) [PMID 33961781]; PYM1 (BioGRID) [PMID 22863883]; RACK1 (IntAct/BioGRID) [PMID 15047060, 22863883, 25901680, 29143818, 35271311]; RAN (IntAct) [PMID 15047060].
RPS9 interacts with RARA (BioGRID) [PMID 26496610, 33961781, 35271311]; RB1CC1 (BioGRID) [PMID 34226595]; RBL2 (BIND) [PMID 15525513]; RBM19 (BioGRID) [PMID 33961781]; RBM34 (BioGRID) [PMID 33961781]; RBM39 (BioGRID) [PMID 28302793]; RBM42 (BioGRID) [PMID 35271311]; RBM8A (BioGRID) [PMID 35271311]; RCHY1 (BioGRID) [PMID 34091597]; RECQL4 (BioGRID) [PMID 29229926]; REEP5 (BioGRID) [PMID 34079125]; REST (BioGRID) [PMID 27976729]; RIN3 (IntAct/BioGRID) [PMID 32552912]; RIOK1 (BioGRID) [PMID 21081503]; RNF113A (BioGRID) [PMID 35819319]; RNF123 (BioGRID) [PMID 29676528]; RNF144A (BioGRID) [PMID 29212245]; RNF8 (BioGRID) [PMID 35831895]; RNPS1 (BioGRID) [PMID 26344197]; RO60 (BioGRID) [PMID 35831314]; RPA1 (BioGRID) [PMID 24332808]; RPA2 (BioGRID) [PMID 24332808]; RPA3 (BioGRID) [PMID 24332808]; RPL10 (IntAct/BioGRID) [PMID 26344197, 26496610]; RPL10A (IntAct/BioGRID) [PMID 22939629, 25901680, 26344197, 29143818].
RPS9 interacts with RPL10L (IntAct) [PMID 25901680, 29143818]; RPL11 (IntAct/BioGRID) [PMID 15047060, 22939629, 25901680, 26344197, 29143818]; RPL12 (BioGRID) [PMID 22939629, 26344197]; RPL13 (IntAct/BioGRID) [PMID 17461779, 25901680, 26344197, 29143818]; RPL13A (IntAct/BioGRID) [PMID 25901680, 26344197, 29143818]; RPL14 (IntAct/BioGRID) [PMID 25901680, 26344197, 29143818, 33961781]; RPL15 (IntAct/BioGRID) [PMID 25901680, 26344197, 29143818]; RPL17 (IntAct/BioGRID) [PMID 25901680, 26344197, 29143818, 33961781]; RPL18 (IntAct/BioGRID) [PMID 15047060, 22939629, 25901680, 26344197, 29143818]; RPL18A (IntAct/BioGRID) [PMID 25901680, 26344197, 29143818]; RPL19 (IntAct/BioGRID) [PMID 22939629, 25901680, 26344197, 29143818]; RPL21 (IntAct/BioGRID) [PMID 22939629, 25901680, 26344197, 29143818]; RPL22 (IntAct/BioGRID) [PMID 15047060, 25901680, 26344197, 29143818]; RPL23 (IntAct/BioGRID) [PMID 25901680, 26344197, 29143818]; RPL23A (IntAct/BioGRID) [PMID 22939629, 25901680, 26344197, 29143818, 33961781]; RPL24 (IntAct/BioGRID) [PMID 25901680, 26344197, 29143818]; RPL26 (IntAct/BioGRID) [PMID 25901680, 26344197, 29143818, 33961781]; RPL26L1 (BioGRID) [PMID 26344197, 33961781]; RPL27 (IntAct/BioGRID) [PMID 22939629, 25901680, 26344197, 29143818]; RPL27A (IntAct/BioGRID) [PMID 25901680, 26344197, 29143818]; RPL28 (IntAct) [PMID 25901680, 29143818]; RPL29 (IntAct) [PMID 25901680, 29143818]; RPL3 (IntAct/BioGRID) [PMID 25901680, 26344197, 29143818, 33961781]; RPL30 (IntAct/BioGRID) [PMID 22939629, 25901680, 26344197, 28514442, 29143818]; RPL31 (IntAct/BioGRID) [PMID 25901680, 26344197, 29143818, 33961781].
RPS9 interacts with RPL32 (IntAct/BioGRID) [PMID 25901680, 26344197, 29143818]; RPL34 (IntAct/BioGRID) [PMID 25901680, 26344197, 29143818]; RPL35 (IntAct/BioGRID) [PMID 25901680, 26344197, 29143818, 33961781]; RPL35A (IntAct/BioGRID) [PMID 25901680, 26344197, 29143818]; RPL36 (IntAct/BioGRID) [PMID 25901680, 26344197, 29143818, 33961781]; RPL36A (IntAct) [PMID 25901680, 29143818]; RPL37 (IntAct/BioGRID) [PMID 22939629, 25901680, 29143818]; RPL37A (IntAct/BioGRID) [PMID 25901680, 26344197, 29143818, 33961781]; RPL38 (IntAct/BioGRID) [PMID 25901680, 26344197, 29143818]; RPL39 (IntAct/BioGRID) [PMID 25901680, 26344197, 29143818]; RPL3L (BioGRID) [PMID 26344197]; RPL4 (IntAct/BioGRID) [PMID 22939629, 25901680, 26344197, 29143818]; RPL41 (IntAct) [PMID 25901680, 29143818]; RPL5 (IntAct/BioGRID) [PMID 22939629, 25901680, 26344197, 29143818, 35271311]; RPL6 (IntAct/BioGRID) [PMID 22939629, 25901680, 26344197, 29143818]; RPL7 (IntAct/BioGRID) [PMID 15047060, 25901680, 26344197, 29143818]; RPL7A (IntAct/BioGRID) [PMID 15047060, 22939629, 25901680, 26344197, 29143818]; RPL7L1 (BioGRID) [PMID 33961781]; RPL8 (IntAct/BioGRID) [PMID 22939629, 25901680, 26344197, 29143818]; RPL9 (IntAct/BioGRID) [PMID 25901680, 26344197, 29143818]; RPL9P7 (IntAct/BioGRID) [PMID 25901680, 26344197, 29143818]; RPL9P8 (IntAct/BioGRID) [PMID 25901680, 26344197, 29143818]; RPLP0 (IntAct/BioGRID) [PMID 15047060, 26344197, 33961781, 35831314]; RPLP1 (IntAct) [PMID 15047060]; RPLP2 (BioGRID) [PMID 26344197].
RPS9 interacts with RPS10 (IntAct/BioGRID) [PMID 15047060, 22863883, 25901680, 26344197, 29143818, 33961781 and 1 more]; RPS11 (IntAct/BioGRID) [PMID 22863883, 25901680, 26344197, 29143818, 35271311]; RPS12 (IntAct/BioGRID) [PMID 15047060, 22863883, 26344197, 29143818]; RPS13 (IntAct/BioGRID) [PMID 15047060, 22863883, 22939629, 25901680, 26344197, 29143818]; RPS14 (IntAct/BioGRID) [PMID 22863883, 22939629, 25901680, 26344197, 29143818, 35831314]; RPS15 (IntAct/BioGRID) [PMID 22863883, 25901680, 26344197, 29143818, 33961781, 35831314]; RPS15A (IntAct/BioGRID) [PMID 22863883, 25901680, 26344197, 29143818, 35831314]; RPS16 (IntAct/BioGRID) [PMID 22863883, 22939629, 25901680, 26344197, 29143818, 35271311]; RPS17 (IntAct/BioGRID) [PMID 22863883, 22939629, 25901680, 29143818, 35831314]; RPS18 (IntAct/BioGRID) [PMID 15047060, 17461779, 22863883, 25901680, 26344197, 29143818]; RPS19 (IntAct/BioGRID) [PMID 15047060, 22863883, 22939629, 25901680, 26344197, 29143818 and 2 more]; RPS2 (IntAct/BioGRID) [PMID 22863883, 22939629, 25901680, 26344197, 29143818, 30021884 and 2 more]; RPS20 (IntAct/BioGRID) [PMID 22863883, 25901680, 26344197, 29143818, 35831314]; RPS21 (IntAct/BioGRID) [PMID 22863883, 25901680, 29143818]; RPS23 (IntAct/BioGRID) [PMID 22863883, 22939629, 25901680, 26344197, 29143818, 35831314]; RPS24 (IntAct/BioGRID) [PMID 15047060, 22863883, 22939629, 25901680, 29143818, 33961781 and 1 more]; RPS25 (IntAct/BioGRID) [PMID 22863883, 22939629, 25901680, 26344197, 29143818, 35831314]; RPS26 (IntAct/BioGRID) [PMID 22863883, 25901680, 26344197, 29143818]; RPS27 (IntAct/BioGRID) [PMID 22863883, 25901680, 26344197, 29143818, 35831314]; RPS27A (IntAct) [PMID 25901680, 29143818]; RPS28 (IntAct/BioGRID) [PMID 22863883, 22939629, 25901680, 29143818]; RPS29 (IntAct/BioGRID) [PMID 22863883, 22939629, 25901680, 26344197, 29143818]; RPS3 (IntAct/BioGRID) [PMID 22863883, 22939629, 25901680, 26344197, 29143818, 33961781 and 1 more]; RPS3A (IntAct/BioGRID) [PMID 15047060, 17461779, 22863883, 22939629, 25901680, 26344197 and 3 more]; RPS4X (IntAct/BioGRID) [PMID 6188845, 15047060, 22863883, 25901680, 26344197, 29143818].
RPS9 interacts with RPS5 (IntAct/BioGRID) [PMID 22863883, 25901680, 26344197, 29143818, 33961781, 35831314]; RPS6 (IntAct/BioGRID) [PMID 22863883, 22939629, 25901680, 26344197, 29143818, 29568061 and 2 more]; RPS7 (IntAct/BioGRID) [PMID 15047060, 22863883, 22939629, 25901680, 26344197, 29143818 and 1 more]; RPS8 (IntAct/BioGRID) [PMID 15047060, 22863883, 22939629, 25901680, 26344197, 29143818 and 1 more]; RPSA (IntAct/BioGRID) [PMID 15047060, 22863883, 22939629, 25901680, 26344197, 29143818 and 1 more]; RPSA2 (BioGRID) [PMID 33961781]; RRP12 (BioGRID) [PMID 33961781]; RRP15 (BioGRID) [PMID 33961781]; RRP1B (IntAct) [PMID 20926688]; RRP8 (BioGRID) [PMID 33961781]; RRS1 (IntAct/BioGRID) [PMID 28514442, 33961781]; RSL1D1 (BioGRID) [PMID 33961781]; RUFY1 (BioGRID) [PMID 36282215]; RUVBL1 (BIND) [PMID 15829968]; SEC61B (BioGRID) [PMID 25877867, 35271311]; SERPINB13 (BIND) [PMID 15829968]; SFN (BioGRID) [PMID 17361185]; SMURF1 (BioGRID) [PMID 23184937]; SNAI1 (BioGRID) [PMID 29331416]; SND1 (BioGRID) [PMID 22863883]; SNIP1 (BioGRID) [PMID 30404004]; SNRNP70 (BioGRID) [PMID 29802200]; SNRPA1 (BioGRID) [PMID 33961781]; SP1 (BIND) [PMID 15838506]; SPDL1 (BioGRID) [PMID 30258100].
RPS9 interacts with SPRTN (BioGRID) [PMID 33567341]; SRP19 (BioGRID) [PMID 35271311]; SRP72 (BioGRID) [PMID 35271311]; SRP9 (BioGRID) [PMID 35271311]; SRSF12 (BioGRID) [PMID 33961781]; SRSF5 (BioGRID) [PMID 33961781]; SRSF6 (BioGRID) [PMID 33961781]; SSRP1 (IntAct) [PMID 15047060]; STAT3 (IntAct/BioGRID) [PMID 21988832]; STAU1 (BioGRID) [PMID 23125841, 30948266, 33961781]; STIP1 (BioGRID) [PMID 33239621]; SYNCRIP (BioGRID) [PMID 35831314]; TAF1 (BIND) [PMID 15899964, 15988478]; TARDBP (BioGRID) [PMID 20020773]; TBP (BIND) [PMID 16137620]; TFCP2 (BioGRID) [PMID 31501420]; TIA1 (IntAct) [PMID 17461779]; TLE2 (BioGRID) [PMID 37689310]; TMPO (BioGRID) [PMID 28902428]; TNPO1 (IntAct) [PMID 15047060]; TOE1 (BioGRID) [PMID 33961781]; TOP2A (BioGRID) [PMID 35271311]; TP53 (BIND/BioGRID) [PMID 16009130, 23443559]; TP73 (BIND) [PMID 15893728]; TRAF6 (IntAct) [PMID 17353931].
RPS9 interacts with TRIM25 (BioGRID) [PMID 29117863]; TRIM31 (BioGRID) [PMID 34650049]; TRIM67 (BioGRID) [PMID 36215168]; TSC22D1 (IntAct) [PMID 17353931]; TSR1 (BioGRID) [PMID 22863883, 35271311]; TUBA1A (IntAct) [PMID 15047060, 17461779]; TUBB (IntAct) [PMID 15047060, 17461779]; TUBG1 (BioGRID) [PMID 23443559]; TUBGCP3 (BioGRID) [PMID 23443559]; UBA52 (IntAct) [PMID 25901680, 29143818]; UBB (IntAct) [PMID 15047060]; UBC (BioGRID) [PMID 33141564]; UBE2A (BioGRID) [PMID 28031328]; UBE2L6 (BioGRID) [PMID 27684187]; UBE2M (BioGRID) [PMID 28581483]; UBL4A (BioGRID) [PMID 23246001]; UBQLN2 (BioGRID) [PMID 30442662]; UBR5 (BioGRID) [PMID 33777788]; UFL1 (BioGRID) [PMID 32807901]; USP14 (BioGRID) [PMID 30425250]; USP15 (BioGRID) [PMID 33378683]; VCAM1 (IntAct/BioGRID) [PMID 19738201, 22623428]; VCP (BioGRID) [PMID 23383273, 23443559]; VDAC1 (IntAct) [PMID 15047060]; VDAC2 (IntAct) [PMID 15047060].
RPS9 interacts with VDAC3 (IntAct) [PMID 15047060]; VHL (IntAct/BioGRID) [PMID 17353931]; VIM (IntAct) [PMID 15047060]; VIRMA (BioGRID) [PMID 29507755]; VRK1 (BioGRID) [PMID 28927264]; WIZ (IntAct) [PMID 17461779]; WSB2 (BioGRID) [PMID 37689310]; WWP1 (BioGRID) [PMID 35264565]; WWP2 (BioGRID) [PMID 31048545]; XIAP (BioGRID) [PMID 36243803]; XPO1 (BioGRID) [PMID 26673895]; XRCC5 (BIND) [PMID 15910003]; YAP1 (BioGRID) [PMID 31501420]; YBX1 (IntAct/BioGRID) [PMID 15047060, 33961781, 35831314]; YBX2 (BioGRID) [PMID 33961781]; ZBTB1 (BioGRID) [PMID 24657165]; ZBTB11 (BioGRID) [PMID 33961781]; ZBTB24 (BioGRID) [PMID 33961781]; ZBTB48 (BioGRID) [PMID 33961781]; ZC3H18 (IntAct/BioGRID) [PMID 29298432]; ZC3H8 (BioGRID) [PMID 33961781]; ZCCHC3 (BioGRID) [PMID 33961781]; ZEB1 (BioGRID) [PMID 34462429]; ZFP62 (BioGRID) [PMID 33961781]; ZNF24 (IntAct) [PMID 17461779].
RPS9 interacts with ZNF346 (BioGRID) [PMID 33961781]; ZNF384 (BioGRID) [PMID 33961781]; ZNF48 (BioGRID) [PMID 33961781]; ZNF512 (BioGRID) [PMID 33961781]; ZNF598 (BioGRID) [PMID 28685749]; ZNF638 (BioGRID) [PMID 33961781]; ZNF668 (BioGRID) [PMID 33961781]; ZNF746 (BioGRID) [PMID 25315684]; ZNF770 (BioGRID) [PMID 33961781]; ZRANB1 (BioGRID) [PMID 35944360]; ZSCAN25 (BioGRID) [PMID 33961781].
RPS9 is in a complex with ACTA2 (CORUM) [PMID 12777385]; ACTG2 (CORUM) [PMID 12777385]; BRIX1 (CORUM) [PMID 12777385]; CDK11B (CORUM) [PMID 11960984]; DDX21 (CORUM) [PMID 12777385]; DHX15 (CORUM) [PMID 11960984]; DHX9 (CORUM) [PMID 12777385]; EBNA1BP2 (CORUM) [PMID 12777385]; EEF1A1 (CORUM) [PMID 12777385]; EEF2 (CORUM) [PMID 12777385]; FAU (IntAct/CORUM) [PMID 14681386, 14681455, 15883184, 25901680, 30075139]; FBL (CORUM) [PMID 12777385]; GAS8 (CORUM) [PMID 11960984]; GNL3 (CORUM) [PMID 12777385]; H1-10 (CORUM) [PMID 12777385]; H1-3 (CORUM) [PMID 12777385]; H2BC14 (CORUM) [PMID 12777385]; HNRNPA1 (CORUM) [PMID 12777385]; HNRNPM (CORUM) [PMID 12777385]; HNRNPU (CORUM) [PMID 12777385]; IGF2BP1 (CORUM) [PMID 12777385]; ILF2 (CORUM) [PMID 12777385]; ILF3 (CORUM) [PMID 12777385]; LUC7L2 (CORUM) [PMID 12777385]; LYAR (CORUM) [PMID 12777385].
RPS9 is in a complex with MND1 (CORUM) [PMID 11960984]; MYBBP1A (CORUM) [PMID 12777385]; NAP1L1 (CORUM) [PMID 12777385]; NCL (CORUM) [PMID 12777385]; NOLC1 (CORUM) [PMID 12777385]; NOP56 (CORUM) [PMID 12777385]; NOP58 (CORUM) [PMID 12777385]; NPM1 (CORUM) [PMID 12777385]; PIN4 (CORUM) [PMID 11960984]; PWP1 (CORUM) [PMID 12777385]; RACK1 (IntAct) [PMID 14681455, 25901680, 30075139]; RBM28 (CORUM) [PMID 11960984, 12777385]; RNA18S5 (IntAct) [PMID 14681455, 25901680, 30075139]; RPL10 (CORUM) [PMID 11960984, 12777385, 14681386]; RPL10A (CORUM) [PMID 11960984, 12777385, 14681386]; RPL11 (CORUM) [PMID 12777385, 14681386]; RPL12 (CORUM) [PMID 12777385, 14681386]; RPL13 (CORUM) [PMID 12777385, 14681386]; RPL13A (CORUM) [PMID 12777385, 14681386]; RPL14 (CORUM) [PMID 12777385, 14681386]; RPL15 (CORUM) [PMID 12777385, 14681386]; RPL17 (CORUM) [PMID 12777385, 14681386]; RPL18 (CORUM) [PMID 12777385, 14681386]; RPL18A (CORUM) [PMID 12777385, 14681386]; RPL19 (CORUM) [PMID 12777385, 14681386].
RPS9 is in a complex with RPL21 (CORUM) [PMID 12777385, 14681386]; RPL22 (CORUM) [PMID 12777385, 14681386]; RPL23 (CORUM) [PMID 12777385, 14681386]; RPL23A (CORUM) [PMID 12777385, 14681386]; RPL24 (CORUM) [PMID 12777385, 14681386]; RPL26 (CORUM) [PMID 12777385, 14681386]; RPL27 (CORUM) [PMID 12777385, 14681386]; RPL27A (CORUM) [PMID 12777385, 14681386]; RPL28 (CORUM) [PMID 12777385, 14681386]; RPL29 (CORUM) [PMID 12777385, 14681386]; RPL3 (CORUM) [PMID 12777385, 14681386]; RPL30 (CORUM) [PMID 12777385, 14681386]; RPL31 (CORUM) [PMID 12777385, 14681386]; RPL32 (CORUM) [PMID 12777385, 14681386]; RPL34 (CORUM) [PMID 14681386]; RPL35 (CORUM) [PMID 12777385, 14681386]; RPL35A (CORUM) [PMID 12777385, 14681386]; RPL36 (CORUM) [PMID 12777385, 14681386]; RPL36A (CORUM) [PMID 12777385, 14681386]; RPL37 (CORUM) [PMID 14681386]; RPL37A (CORUM) [PMID 12777385, 14681386]; RPL38 (CORUM) [PMID 14681386]; RPL39 (CORUM) [PMID 12777385, 14681386]; RPL4 (CORUM) [PMID 12777385, 14681386]; RPL41 (CORUM) [PMID 14681386].
RPS9 is in a complex with RPL5 (CORUM) [PMID 12777385, 14681386]; RPL6 (CORUM) [PMID 12777385, 14681386]; RPL7 (CORUM) [PMID 12777385, 14681386]; RPL7A (CORUM) [PMID 12777385, 14681386]; RPL8 (CORUM) [PMID 12777385, 14681386]; RPL9 (CORUM) [PMID 12777385, 14681386]; RPL9P7 (CORUM) [PMID 12777385, 14681386]; RPL9P8 (CORUM) [PMID 12777385, 14681386]; RPLP0 (CORUM) [PMID 12777385, 14681386]; RPLP1 (CORUM) [PMID 12777385, 14681386]; RPLP2 (CORUM) [PMID 12777385, 14681386]; RPS10 (IntAct/CORUM) [PMID 14681386, 14681455, 15883184, 25901680, 30075139]; RPS11 (IntAct/CORUM) [PMID 12777385, 14681386, 14681455, 15883184, 25901680, 30075139]; RPS12 (IntAct/CORUM) [PMID 12777385, 14681386, 14681455, 15883184, 25901680, 30075139]; RPS13 (IntAct/CORUM) [PMID 12777385, 14681386, 14681455, 15883184, 25901680, 30075139]; RPS14 (IntAct/CORUM) [PMID 12777385, 14681386, 14681455, 15883184, 25901680, 30075139]; RPS15 (IntAct/CORUM) [PMID 12777385, 14681386, 14681455, 15883184, 25901680, 30075139]; RPS15A (IntAct/CORUM) [PMID 12777385, 14681386, 14681455, 15883184, 25901680, 30075139]; RPS16 (IntAct/CORUM) [PMID 12777385, 14681386, 14681455, 15883184, 25901680, 30075139]; RPS17 (IntAct/CORUM) [PMID 12777385, 14681386, 14681455, 15883184, 25901680, 30075139]; RPS18 (IntAct/CORUM) [PMID 12777385, 14681386, 14681455, 15883184, 25901680, 30075139]; RPS19 (IntAct/CORUM) [PMID 14681386, 14681455, 15883184, 25901680, 30075139]; RPS2 (IntAct/CORUM) [PMID 12777385, 14681386, 14681455, 15883184, 25901680, 30075139]; RPS20 (IntAct/CORUM) [PMID 14681386, 14681455, 15883184, 25901680, 30075139]; RPS21 (IntAct/CORUM) [PMID 14681386, 14681455, 15883184, 25901680, 30075139].
RPS9 is in a complex with RPS23 (IntAct/CORUM) [PMID 12777385, 14681386, 14681455, 15883184, 25901680, 30075139]; RPS24 (IntAct/CORUM) [PMID 12777385, 14681386, 14681455, 15883184, 25901680, 30075139]; RPS25 (IntAct/CORUM) [PMID 14681386, 14681455, 15883184, 25901680, 30075139]; RPS26 (IntAct/CORUM) [PMID 14681386, 14681455, 15883184, 25901680, 30075139]; RPS27 (CORUM) [PMID 14681386]; RPS27A (IntAct/CORUM) [PMID 14681386, 14681455, 15883184, 25901680, 30075139]; RPS28 (IntAct/CORUM) [PMID 14681386, 14681455, 15883184, 25901680, 30075139]; RPS29 (IntAct/CORUM) [PMID 12777385, 14681386, 14681455, 15883184, 25901680, 30075139]; RPS3 (IntAct/CORUM) [PMID 14681386, 14681455, 15883184, 25901680, 30075139]; RPS3A (IntAct/CORUM) [PMID 12777385, 14681386, 14681455, 15883184, 25901680, 30075139]; RPS4X (CORUM) [PMID 14681386, 15883184]; RPS4Y1 (CORUM) [PMID 14681386]; RPS5 (IntAct/CORUM) [PMID 14681386, 14681455, 15883184, 25901680, 30075139]; RPS6 (IntAct/CORUM) [PMID 12777385, 14681386, 14681455, 15883184, 25901680, 30075139]; RPS7 (IntAct/CORUM) [PMID 12777385, 14681386, 14681455, 15883184, 25901680, 30075139]; RPS8 (IntAct/CORUM) [PMID 12777385, 14681386, 14681455, 15883184, 25901680, 30075139]; RPSA (IntAct/CORUM) [PMID 14681386, 14681455, 15883184, 25901680, 30075139]; RSL1D1 (CORUM) [PMID 11960984, 12777385]; SCYL2 (CORUM) [PMID 12777385]; SLC25A5 (CORUM) [PMID 12777385]; SNU13 (CORUM) [PMID 12777385]; SRP14 (CORUM) [PMID 12777385]; SRPK1 (CORUM) [PMID 12777385]; TCOF1 (CORUM) [PMID 12777385]; TOP1 (CORUM) [PMID 12777385].
RPS9 is in a complex with TPX2 (CORUM) [PMID 11960984]; TUBA1A (CORUM) [PMID 12777385]; TUBA1B (CORUM) [PMID 11960984]; TUBB1 (CORUM) [PMID 12777385]; TUFM (CORUM) [PMID 12777385]; U2AF1 (CORUM) [PMID 12777385]; U2AF2 (CORUM) [PMID 12777385]; UBA52 (CORUM) [PMID 14681386]; YBX1 (CORUM) [PMID 12777385].